# Side family (SIDE)

Organism: Drosophila melanogaster
Source: FlyBase gene groups

Members (8):
- side (sidestep)
- side-II (sidestep II)
- side-III (sidestep III)
- side-IV (sidestep IV)
- side-V (sidestep V)
- side-VI (sidestep VI)
- side-VII (sidestep VII)
- side-VIII (sidestep VIII)

Identifier: FBgg0000594
Parent terms: subgroup of Transmembrane receptors (TM-R)
